# NME7

Organism: Homo sapiens
Source: Harmonizome dataset NURSA Protein-Protein Interactions
Set type: interacting protein
Association: protein-protein associations by co-occurrence of proteins in complexes recovered using IP-MS
Measurement: protein complex by immuno-precipitation followed by mass spectrometry

NME/NM23 family member 7.  (NCBI Entrez Gene Database, 29922)

Genes (7):
NEDD1, TUBGCP2, TUBGCP3, TUBG1, TUBGCP4, TUBG2, TUBGCP6

Link: http://www.ncbi.nlm.nih.gov/gene/29922
